Organism: Candida tropicalis MYA-3404
Source: Gene Ontology annotations
Aspect: biological process
Evidence codes: IEA electronic annotation

Genes annotated directly (1):
- XOG1: acts upstream of or within, IEA

Further genes annotated to more specific terms (21):
- BIG1 (Big1p)
- CAG1 (guanine nucleotide-binding protein subunit alpha)
- CTRG_04414 (uncharacterized protein)
- CTRG_04661 (1,3-beta-glucan synthase component GLS1)
- ENG1 (endo-1,3(4)-beta-glucanase)
- GDB1 (bifunctional 4-alpha-glucanotransferase/amylo-alpha-1,6-glucosidase)
- GLC3 (1,4-alpha-glucan branching enzyme)
- GPA2 (guanine nucleotide-binding protein subunit alpha)
- GPH1 (glycogen phosphorylase)
- GSL1 (Gsl1p)
- GSL2 (Gsl2p)
- GSY1 (glycogen (starch) synthase)
- KRE1 (Kre1p)
- KRE5 (Kre5p)
- KRE6 (beta-glucan synthesis-associated protein)
- KRE9 (Kre9p)
- RHO1 (Rho family GTPase)
- SMI1 (Smi1p)
- TPK1 (cAMP-dependent protein kinase catalytic subunit TPK1)
- TPK2 (cAMP-dependent protein kinase catalytic subunit)
- UGP1 (UTP glucose-1-phosphate uridylyltransferase)

GO term: glucan metabolic process
The chemical reactions and pathways involving glucans, polysaccharides consisting only of glucose residues.
Identifier: GO:0044042
Synonyms: glucan metabolism
Parent terms: is a polysaccharide metabolic process
Child terms with annotated genes: glycogen metabolic process (6); glucan biosynthetic process (15); glucan catabolic process (2); beta-glucan metabolic process (17)
